Relations of Homo sapiens PTPN11 in curated interaction databases, through Pathway Commons

PTPN11 interacts with AATK (IntAct/BioGRID) [PMID 28065597]; ABCE1 (IntAct) [PMID 35384245]; ACBD3 (IntAct) [PMID 35384245]; ACLY (BioGRID) [PMID 35831314]; ACTN4 (HPRD) [PMID 11382784]; AHCYL1 (BioGRID) [PMID 28675297]; AIP (IntAct) [PMID 35384245]; AKT1 (BioGRID) [PMID 19299420]; ALDH1B1 (BioGRID) [PMID 35831314]; ALK (IntAct/BioGRID) [PMID 35384245]; ANKRD26 (IntAct) [PMID 35384245]; ANKRD39 (BioGRID) [PMID 33961781]; ANXA1 (IntAct) [PMID 23754495]; ANXA2 (BioGRID) [PMID 9565634, 17395158]; AR (IntAct/BioGRID) [PMID 24728074]; ARHGAP1 (HPRD) [PMID 15169898]; ATP5F1A (BioGRID) [PMID 35831314]; AXL (IntAct/BioGRID/HPRD) [PMID 15507525, 35384245]; BAIAP2 (IntAct) [PMID 35384245]; BCAR1 (BioGRID) [PMID 9188452]; BCKDHA (IntAct) [PMID 35384245]; BCKDHB (IntAct) [PMID 35384245]; BCR (BIND/HPRD) [PMID 8195176, 12115002]; BDKRB2 (HPRD) [PMID 12177051]; BEX1 (IntAct/BioGRID) [PMID 27229929].
PTPN11 interacts with BEX2 (IntAct/BioGRID) [PMID 27229929]; BLZF1 (IntAct/BioGRID) [PMID 27229929]; BRD4 (BioGRID) [PMID 32416067]; BTLA (IntAct/BioGRID/HPRD) [PMID 12796776, 14652006]; CACYBP (BioGRID) [PMID 35831314]; CALR (BioGRID) [PMID 19299420]; CANX (IntAct) [PMID 35384245]; CAT (BIND/IntAct/HPRD) [PMID 15556604]; CAV1 (BIND/IntAct/BioGRID/HPRD) [PMID 12176037, 24632723, 25672415]; CBL (BioGRID/HPRD) [PMID 11157475, 17330819, 18519587]; CBLB (BioGRID) [PMID 17330819]; CCDC6 (BioGRID) [PMID 35384245]; CCDC88A (IntAct) [PMID 35384245]; CCKBR (IntAct/HPRD) [PMID 16963136]; CCT4 (BioGRID) [PMID 28675297]; CCT5 (BioGRID) [PMID 28675297]; CCT6B (BioGRID) [PMID 28675297]; CCT7 (BioGRID) [PMID 28675297, 35831314]; CCT8 (BioGRID) [PMID 28675297]; CD244 (IntAct/BioGRID) [PMID 10358138, 24642916]; CD274 (BioGRID) [PMID 11224527]; CD300A (IntAct) [PMID 11489943]; CD33 (IntAct/BioGRID/HPRD) [PMID 10206955, 17947393]; CD84 (BioGRID) [PMID 11689425]; CDC37 (IntAct) [PMID 35384245].
PTPN11 interacts with CDC42 (IntAct) [PMID 35384245]; CDC73 (IntAct/BioGRID) [PMID 21726809, 26742426, 35938192]; CDCA3 (IntAct) [PMID 35384245]; CDH5 (BioGRID/HPRD) [PMID 10681592]; CEACAM1 (BioGRID/HPRD) [PMID 9867848]; CERS2 (BioGRID) [PMID 33961781]; CFTR (IntAct) [PMID 36012204]; CHRAC1 (BioGRID) [PMID 22863883]; CHUK (HPRD) [PMID 11136824]; CLEC12A (BioGRID) [PMID 15238421]; CNBP (IntAct) [PMID 35384245]; CNP (IntAct) [PMID 35384245]; COASY (BioGRID) [PMID 19763791]; COL11A2 (IntAct) [PMID 35384245]; COP1 (BioGRID) [PMID 23269672]; COPZ1 (BioGRID) [PMID 35831314]; CPPED1 (BioGRID) [PMID 35831314]; CRK (BioGRID/HPRD) [PMID 10464310, 16729043, 19380743]; CRKL (IntAct/BioGRID/HPRD) [PMID 9344843, 9660791, 11466412, 23397142]; CSF2RB (IntAct/BioGRID/HPRD) [PMID 9162089, 9254654, 9973406, 15194700]; CSF2RBP1 (BioGRID) [PMID 9361008]; CSF3R (BioGRID/HPRD) [PMID 9824671]; CSTB (BioGRID) [PMID 33961781]; CTDSP1 (IntAct/BioGRID) [PMID 27229929]; CTLA4 (HPRD) [PMID 8638161].
PTPN11 interacts with CTNNB1 (BioGRID) [PMID 10681592]; CTR9 (IntAct/BioGRID) [PMID 21726809, 27880917]; CXCR4 (BioGRID/HPRD) [PMID 11157475]; CYP1A1 (IntAct/BioGRID) [PMID 26186194, 28514442, 33961781]; DAB1 (HPRD) [PMID 15062102]; DAPP1 (BioGRID) [PMID 33961781]; DCAF7 (BioGRID) [PMID 28675297]; DDI1 (IntAct) [PMID 31515488]; DDR1 (IntAct/HPRD) [PMID 16337946, 22057045]; DDX27 (IntAct) [PMID 35384245]; DDX39B (IntAct) [PMID 35384245]; DDX54 (IntAct) [PMID 35384245]; DLG5 (IntAct) [PMID 35384245]; DLST (IntAct) [PMID 35384245]; DMRTC1 (IntAct/BioGRID) [PMID 27229929]; DMRTC1B (IntAct/BioGRID) [PMID 27229929]; DNAJB11 (IntAct) [PMID 35384245]; DNAJB6 (BioGRID) [PMID 33961781]; DNAJC9 (BioGRID) [PMID 35831314]; DNM2 (BioGRID) [PMID 21996738]; DOK1 (IntAct) [PMID 15546884]; DSC2 (IntAct) [PMID 35384245]; DSG2 (IntAct) [PMID 35384245]; DST (IntAct) [PMID 35384245]; DUSP13A (BioGRID) [PMID 27432908].
PTPN11 interacts with DUSP13B (BioGRID) [PMID 27432908]; E2F1 (BioGRID) [PMID 27720894]; EEF1A1 (IntAct) [PMID 17936057]; EFHD2 (BioGRID) [PMID 22863883]; EFTUD2 (BioGRID) [PMID 28515276]; EGFR (BIND/IntAct/BioGRID/HPRD) [PMID 7588774, 7673163, 8959326, 9756944, 12270932, 12577067 and 8 more]; EIF2S1 (IntAct) [PMID 35384245]; EIF2S2 (IntAct) [PMID 35384245]; ELAVL1 (BioGRID) [PMID 19322201]; EPB41L2 (BioGRID) [PMID 35831314]; EPHA1 (IntAct/BioGRID) [PMID 28065597]; EPHA2 (IntAct/BioGRID/HPRD) [PMID 10655584, 28065597, 35384245]; EPHA4 (IntAct/BioGRID) [PMID 35384245]; EPHA5 (IntAct/BioGRID) [PMID 35384245]; EPHA7 (IntAct/BioGRID) [PMID 35384245]; EPOR (BioGRID/HPRD) [PMID 7534299, 8639815]; ERBB2 (BIND/IntAct/BioGRID/HPRD) [PMID 8959326, 9756944, 16273093, 16729043, 22973453, 28065597]; ERBB3 (IntAct/BioGRID) [PMID 9756944, 22973453, 28065597]; ERBB4 (BIND/IntAct/BioGRID) [PMID 16729043, 22973453, 28065597]; ERBIN (IntAct) [PMID 35384245]; EYA4 (IntAct) [PMID 9814969]; FAM171A1 (IntAct) [PMID 35384245]; FASN (BioGRID) [PMID 23269672]; FBXW7 (BioGRID) [PMID 28287082, 34046815]; FCGR1BP (BioGRID) [PMID 9232445].
PTPN11 interacts with FCGR2A (IntAct/BioGRID) [PMID 26186194, 28514442, 33961781]; FCGR2B (IntAct/BioGRID) [PMID 9232445, 10382761, 11453982]; FCRL3 (BioGRID) [PMID 12051764]; FGB (IntAct/BioGRID) [PMID 28514442, 33961781]; FGFR1 (IntAct/BioGRID) [PMID 18022941, 35384245]; FGFR2 (IntAct/BioGRID) [PMID 28065597, 35384245]; FGFR3 (IntAct/BioGRID) [PMID 35384245]; FGFR4 (IntAct/BioGRID) [PMID 28065597, 35384245]; FLOT2 (IntAct) [PMID 35384245]; FLT1 (BIND/IntAct/BioGRID/HPRD) [PMID 9600074, 23397142, 25241761]; FLT3 (IntAct/BioGRID) [PMID 16684964]; FLT4 (HPRD) [PMID 15102829]; FMR1 (IntAct) [PMID 35384245]; FRS2 (BIND/IntAct/BioGRID/HPRD) [PMID 9632781, 10650943, 11360177, 12974390, 16573649, 22974441 and 3 more]; FRS3 (IntAct/HPRD) [PMID 11432792]; FSD1 (IntAct/BioGRID) [PMID 26186194, 28514442, 33961781]; FTSJ1 (IntAct) [PMID 35384245]; FYN (BioGRID/HPRD) [PMID 10212213, 11157475]; GAB1 (BIND/IntAct/BioGRID/HPRD) [PMID 8596638, 9632795, 9658397, 9804835, 10788507, 11278704 and 17 more]; GAB2 (IntAct/BioGRID/HPRD) [PMID 8596638, 9660791, 9885561, 10068651, 10391903, 10788507 and 24 more]; GAB3 (BioGRID/HPRD) [PMID 11739737]; GALNT2 (IntAct) [PMID 31585087]; GAREM2 (BioGRID) [PMID 24003223]; GARIN5A (IntAct/BioGRID) [PMID 27229929]; GBF1 (BioGRID) [PMID 31519766].
PTPN11 interacts with GGA3 (IntAct) [PMID 35384245]; GGCT (BioGRID) [PMID 35831314]; GGT5 (IntAct) [PMID 10976913]; GHR (BioGRID/HPRD) [PMID 9442080, 9632636, 10976913]; GMNN (IntAct/BioGRID) [PMID 32296183]; GNG3 (IntAct) [PMID 31585087]; GOLGA2 (IntAct/BioGRID) [PMID 27229929]; GOLGA3 (IntAct) [PMID 35384245]; GOLGB1 (IntAct) [PMID 35384245]; GOPC (IntAct) [PMID 35384245]; GORASP2 (IntAct) [PMID 35384245]; GPX4 (BioGRID) [PMID 35831314]; GPX7 (IntAct/BioGRID) [PMID 28514442, 33961781]; GRB2 (BIND/IntAct/BioGRID/HPRD) [PMID 7522233, 7523381, 7534299, 8041791, 8647120, 8702859 and 32 more]; GRB7 (DIP) [PMID 8622870]; GRIN2B (HPRD) [PMID 10381539]; GRM4 (IntAct) [PMID 31585087]; GRP (IntAct) [PMID 7504175, 10660596]; GRSF1 (IntAct) [PMID 35384245]; GSK3B (BioGRID) [PMID 22939629]; GSTM3 (BioGRID) [PMID 35831314]; GTF2A2 (IntAct/BioGRID) [PMID 27229929]; GTF2E2 (IntAct/BioGRID) [PMID 28514442, 33961781]; H2BC10 (IntAct/BioGRID) [PMID 25281560]; H2BC4 (IntAct/BioGRID) [PMID 25281560].
PTPN11 interacts with H2BC6 (IntAct/BioGRID) [PMID 25281560]; H2BC7 (IntAct/BioGRID) [PMID 25281560]; H2BC8 (IntAct/BioGRID) [PMID 25281560]; HDAC6 (BioGRID) [PMID 26775640]; HDGF (BioGRID) [PMID 35831314]; HGS (IntAct) [PMID 35384245]; HNF4A (BIND) [PMID 14988562]; HNRNPA3 (IntAct) [PMID 35384245]; HNRNPC (BioGRID) [PMID 35831314]; HNRNPDL (BioGRID) [PMID 35831314]; HNRNPH1 (BioGRID) [PMID 26760575]; HNRNPU (HPRD) [PMID 8943344]; HNRNPUL2 (IntAct) [PMID 35384245]; HSD17B10 (IntAct) [PMID 31585087]; HSD17B4 (IntAct) [PMID 35384245]; HSP90AB1 (BioGRID) [PMID 35831314]; HSP90B1 (BioGRID) [PMID 19299420]; HSPA1A (BioGRID) [PMID 35831314]; HSPA1B (BioGRID) [PMID 35831314]; HSPA5 (BioGRID) [PMID 19299420]; HSPA7 (BioGRID) [PMID 35831314]; HSPA8 (BioGRID) [PMID 32687490]; HSPA9 (BioGRID) [PMID 19299420]; HSPD1 (BioGRID) [PMID 19299420, 35831314]; HYOU1 (IntAct) [PMID 35384245].
PTPN11 interacts with IFNA1 (IntAct) [PMID 31585087]; IFNA13 (IntAct) [PMID 31585087]; IFNA16 (IntAct/BioGRID) [PMID 8810330, 9535915]; IFNAR1 (HPRD) [PMID 9029147]; IFNGR1 (HPRD) [PMID 10022928]; IGF1R (IntAct/DIP/BioGRID/HPRD) [PMID 7642582, 8895367, 10082579, 28065597, 35384245]; IL4R (BioGRID/HPRD) [PMID 10358772, 11714803]; IL6ST (DIP/BioGRID/HPRD) [PMID 8978300, 9195977, 9388212, 9632795, 9794795, 9815779 and 4 more]; ILF3 (BioGRID) [PMID 35831314]; ILK (BioGRID) [PMID 19299420]; IMMT (IntAct) [PMID 35384245]; INPP5D (BioGRID/HPRD) [PMID 9110989, 11157475, 11453982]; INSR (IntAct/DIP/BioGRID/HPRD) [PMID 7493946, 8135823, 8895367, 9593725, 35384245]; IQCB1 (IntAct/BioGRID) [PMID 21565611]; IRS1 (IntAct/BioGRID/HPRD) [PMID 7513703, 8505282, 9535915, 9756938, 10358772, 11781100 and 2 more]; IRS2 (BioGRID/HPRD) [PMID 8910607, 10358772, 11788580]; IRS4 (HPRD) [PMID 12774026]; ITGB3 (IntAct) [PMID 12791772]; JAK1 (BioGRID/HPRD) [PMID 8995399, 9794795, 12270932, 12403768]; JAK2 (BioGRID/HPRD) [PMID 7559603, 8598196, 8639815, 8912646, 8995399, 9442080 and 2 more]; KARS1 (IntAct) [PMID 35384245]; KBTBD4 (BioGRID) [PMID 33417871]; KCTD10 (BioGRID) [PMID 31280863]; KDR (IntAct/BioGRID/HPRD) [PMID 9405464, 16339483, 28065597]; KIR2DL1 (IntAct) [PMID 9751747].
PTPN11 interacts with KIR2DL3 (IntAct) [PMID 8648092]; KIR2DL4 (BioGRID) [PMID 33961781]; KIR2DL5A (HPRD) [PMID 15187115]; KIT (BIND/IntAct/BioGRID/HPRD) [PMID 7523381, 9528781, 12444928, 24728074]; KLRC1 (HPRD) [PMID 9485206]; KRT18 (BioGRID) [PMID 35831314]; LAIR1 (BioGRID/HPRD) [PMID 9285412, 10903717]; LCK (HPRD) [PMID 10617656]; LEO1 (BioGRID) [PMID 21726809]; LEPR (IntAct/BioGRID/HPRD) [PMID 9600917, 10449753, 11018044, 11342028]; LGALS3 (IntAct/BioGRID) [PMID 26186194, 28514442, 33961781]; LGALS9 (IntAct/BioGRID) [PMID 26186194, 28514442, 31995728, 33961781]; LIFR (IntAct/HPRD) [PMID 10800945, 31585087]; LIG3 (IntAct) [PMID 31585087]; LILRB4 (HPRD) [PMID 9422771]; LINC00673 (BioGRID) [PMID 27213290]; LINC01558 (IntAct/BioGRID) [PMID 27229929]; LINC02907 (BioGRID) [PMID 27229929]; LMO4 (BioGRID) [PMID 15677447]; LNX1 (IntAct/BioGRID) [PMID 25814554]; LRP1 (BioGRID) [PMID 23922991]; LRPPRC (BioGRID) [PMID 28675297]; LRRK1 (BioGRID) [PMID 20697350]; LRRK2 (IntAct) [PMID 31046837]; LSR (IntAct) [PMID 35384245].
PTPN11 interacts with LTK (BioGRID) [PMID 35384245]; LUM (IntAct/BioGRID) [PMID 28514442, 33961781]; LY9 (BioGRID) [PMID 11689425]; LYPLA2P1 (BioGRID) [PMID 9442080]; MACROH2A1 (IntAct) [PMID 35384245]; MAP2K1 (BioGRID) [PMID 26344197]; MAP3K4 (HPRD) [PMID 15601262]; MAP3K5 (BioGRID) [PMID 19287004]; MAPK14 (BioGRID) [PMID 22863883]; MAPK3 (IntAct/BioGRID/HPRD) [PMID 8197172, 23397142]; MAPT (IntAct/BioGRID) [PMID 31201283, 35063084]; MARCKS (BioGRID) [PMID 35831314]; MED21 (IntAct/BioGRID) [PMID 28514442, 33961781]; MET (IntAct/BioGRID/HPRD) [PMID 8662733, 18579758, 24728074]; METTL14 (BioGRID) [PMID 36597993]; MPIG6B (IntAct/BioGRID/HPRD) [PMID 11544253]; MPL (HPRD) [PMID 8541543]; MPRIP (IntAct) [PMID 35384245]; MPZL1 (IntAct/BioGRID/HPRD) [PMID 9792637, 10681522, 28514442, 33961781]; MRPL1 (IntAct) [PMID 35384245]; MRPL28 (IntAct) [PMID 35384245]; MRPL37 (IntAct) [PMID 35384245]; MRPL4 (IntAct) [PMID 35384245]; MRPL42 (BioGRID) [PMID 33961781]; MRPL43 (IntAct) [PMID 35384245].
PTPN11 interacts with MRPS30 (IntAct) [PMID 35384245]; MRPS31 (IntAct) [PMID 35384245]; MRPS5 (IntAct) [PMID 35384245]; MRPS6 (IntAct) [PMID 35384245]; MRPS9 (IntAct) [PMID 35384245]; MS4A2 (HPRD) [PMID 9379041]; MSN (IntAct) [PMID 35384245]; MTHFD1 (BioGRID) [PMID 35831314]; MTPN (BioGRID) [PMID 22863883, 33961781]; MTSS2 (BioGRID) [PMID 33961781]; MUS81 (BioGRID) [PMID 33961781]; MVP (HPRD) [PMID 15133037]; MYO6 (IntAct) [PMID 35384245]; NAA40 (BioGRID) [PMID 33916271]; NAA50 (IntAct) [PMID 35384245]; NBEA (IntAct) [PMID 35384245]; NDUFS3 (IntAct) [PMID 35384245]; NEB (IntAct/BioGRID) [PMID 23414517]; NEDD9 (BioGRID/HPRD) [PMID 8879209, 19275884]; NGF (HPRD) [PMID 11466412]; NHERF1 (IntAct) [PMID 35384245]; NOSIP (IntAct/BioGRID) [PMID 28514442, 33961781]; NOTCH2 (IntAct) [PMID 35384245]; NOX4 (BioGRID) [PMID 19299420]; NPBWR2 (BioGRID) [PMID 20723025].
PTPN11 interacts with NSUN2 (IntAct) [PMID 35384245]; NSUN5 (IntAct/BioGRID) [PMID 27229929]; NSUN5P2 (IntAct/BioGRID) [PMID 27229929]; NTRK1 (IntAct/BioGRID/HPRD) [PMID 9282923, 11466412, 25921289, 35384245]; NTRK2 (IntAct/BioGRID/HPRD) [PMID 10386953, 35384245]; NTRK3 (IntAct/BioGRID) [PMID 35384245]; NUDCD3 (IntAct) [PMID 35384245]; NXT2 (IntAct/BioGRID) [PMID 28514442, 33961781]; OGA (BioGRID) [PMID 35831314]; ORMDL3 (IntAct/BioGRID) [PMID 27229929]; OVCA2 (IntAct/BioGRID) [PMID 26186194, 28514442, 33961781]; OXCT1 (BioGRID) [PMID 22863883]; PABPN1 (IntAct) [PMID 35384245]; PAF1 (IntAct/BioGRID) [PMID 21726809, 27880917]; PAG1 (HPRD) [PMID 10790433]; PAPSS2 (BioGRID) [PMID 35831314]; PCDH7 (IntAct) [PMID 35384245]; PCM1 (BioGRID) [PMID 35384245]; PDCD1 (IntAct/BioGRID) [PMID 15240681, 28046066, 28514442]; PDCD6IP (IntAct) [PMID 35384245]; PDGFRA (IntAct/BioGRID/HPRD) [PMID 8943348, 8959326, 21996738, 35384245]; PDGFRB (BIND/IntAct/BioGRID/HPRD) [PMID 7530043, 7688466, 7691811, 8119896, 8183548, 8538796 and 5 more]; PDIA3 (BioGRID) [PMID 35831314]; PDIA4 (IntAct) [PMID 35384245]; PECAM1 (IntAct/BioGRID/HPRD) [PMID 9054388, 9312087, 9774457, 10350061, 10704309, 10801826 and 1 more].
PTPN11 interacts with PIH1D1 (BioGRID) [PMID 28515276]; PIK3CA (BioGRID) [PMID 9565634, 9660791, 26839216]; PIK3CG (BioGRID/HPRD) [PMID 10386953, 20723025]; PIK3R1 (IntAct/BioGRID/HPRD) [PMID 8647120, 9361008, 9565634, 9590209, 9632795, 9660791 and 9 more]; PIK3R2 (IntAct/BioGRID) [PMID 9590209, 9632795, 9660791, 16371368, 19380743, 35384245]; PIK3R3 (IntAct) [PMID 35384245]; PILRA (BioGRID/HPRD) [PMID 10660620, 10903717]; PILRB (HPRD) [PMID 10327049, 11812650]; PKP2 (IntAct) [PMID 35384245]; PLCG1 (IntAct/BioGRID/HPRD) [PMID 9020117, 15563458, 35384245, 35831314]; PLCG2 (BioGRID) [PMID 12135708]; PLEKHA4 (IntAct/BioGRID) [PMID 27229929, 31091453]; PLEKHM3 (IntAct) [PMID 35384245]; PLOD1 (BioGRID) [PMID 35831314]; PML (BioGRID) [PMID 34046815]; PNCK (IntAct/BioGRID) [PMID 27229929]; POU2AF1 (IntAct/BioGRID) [PMID 27229929]; PPA1 (IntAct/BioGRID) [PMID 35384245, 35831314]; PPFIA1 (IntAct) [PMID 35384245]; PPIF (BioGRID) [PMID 22939629]; PRKCA (HPRD) [PMID 11781100]; PRKCB (HPRD) [PMID 11781100]; PRKCH (HPRD) [PMID 11781100]; PRKN (BioGRID) [PMID 35256949, 35509820]; PRLR (BioGRID/HPRD) [PMID 8598196, 10991949, 16959766].
PTPN11 interacts with PRNP (IntAct/BioGRID) [PMID 29791485, 36543142]; PRPF19 (BioGRID) [PMID 27213290]; PSMA4 (BioGRID) [PMID 28675297]; PSMA6 (BioGRID) [PMID 28675297]; PSMB1 (BioGRID) [PMID 28675297]; PSMB4 (BioGRID) [PMID 28675297]; PSMC3 (BioGRID) [PMID 28675297]; PSMC6 (BioGRID) [PMID 28675297]; PSMD12 (BioGRID) [PMID 28675297]; PSME1 (BioGRID) [PMID 35831314]; PTK2 (IntAct/BioGRID/HPRD) [PMID 10082579, 10655584, 20473329, 21726809]; PTK2B (BioGRID/HPRD) [PMID 10880513]; PTK7 (IntAct/BioGRID) [PMID 28065597]; PTPN13 (IntAct) [PMID 35384245]; PTPN6 (BioGRID/HPRD) [PMID 8541543, 27432908]; PVR (BioGRID) [PMID 17717529]; PWP1 (IntAct) [PMID 35384245]; PXN (IntAct/BioGRID/HPRD) [PMID 10655584, 14665621, 23397142, 24935154, 35831314]; PYCR2 (IntAct) [PMID 35384245]; RAB11A (BioGRID) [PMID 37232246]; RAB1A (BioGRID) [PMID 35831314]; RAB1B (IntAct) [PMID 35384245]; RAB25 (BioGRID) [PMID 37232246]; RAB8A (IntAct) [PMID 35384245]; RABEP1 (IntAct) [PMID 35384245].
PTPN11 interacts with RACK1 (BioGRID) [PMID 11964397]; RAI14 (IntAct) [PMID 35384245]; RANGRF (IntAct/BioGRID) [PMID 27229929]; RAPGEF1 (HPRD) [PMID 11466412]; RBM14 (IntAct) [PMID 35384245]; RET (BioGRID/HPRD) [PMID 12959980, 35384245]; RHOA (BioGRID) [PMID 31871319]; RHOF (BioGRID) [PMID 31871319]; RIGI (BioGRID) [PMID 28287082]; RNF183 (BioGRID) [PMID 35104174]; RNF20 (BioGRID) [PMID 35831314]; ROR2 (IntAct/BioGRID) [PMID 28065597]; ROS1 (BioGRID) [PMID 11266449]; RPA1 (BioGRID) [PMID 35831314]; RPIA (IntAct/BioGRID) [PMID 21516116, 25416956]; RPL36 (IntAct) [PMID 31585087]; RPL39 (IntAct) [PMID 31585087]; RPS13 (IntAct) [PMID 31585087]; RPS15 (IntAct) [PMID 31585087]; RPS18 (IntAct) [PMID 31585087]; RPS28 (BioGRID) [PMID 35831314]; RPS3A (IntAct) [PMID 31585087]; RPS4X (IntAct) [PMID 31585087]; RPS7 (IntAct) [PMID 31585087]; RRBP1 (BioGRID) [PMID 35831314].
PTPN11 interacts with RTF1 (BioGRID) [PMID 21726809]; RYK (IntAct/BioGRID) [PMID 35384245]; SAFB (IntAct) [PMID 35384245]; SAFB2 (IntAct) [PMID 35384245]; SAP18 (IntAct) [PMID 35384245]; SBDS (IntAct) [PMID 35384245]; SELE (IntAct/BioGRID/HPRD) [PMID 11602579]; SERBP1 (BioGRID) [PMID 33961781]; SERF2 (IntAct/BioGRID) [PMID 27229929]; SERPINF1 (IntAct/BioGRID) [PMID 27229929]; SF3B2 (BioGRID) [PMID 35831314]; SFXN1 (IntAct) [PMID 35384245]; SGCG (IntAct) [PMID 23414517]; SH2B2 (IntAct) [PMID 35384245]; SH3KBP1 (BioGRID) [PMID 35831314]; SHC1 (IntAct/BioGRID/HPRD) [PMID 10650943, 11453982, 16729043, 35384245]; SHC4 (BioGRID) [PMID 28213521]; SIGLEC11 (BioGRID/HPRD) [PMID 11986327]; SIGLEC12 (HPRD) [PMID 11328818]; SIGLEC5 (IntAct/BioGRID) [PMID 28514442, 33961781]; SIGLEC7 (BioGRID/HPRD) [PMID 10499918, 15703304]; SIGLEC9 (BioGRID) [PMID 15703304]; SIRPA (IntAct/BioGRID/HPRD) [PMID 8943344, 10962556, 12483539, 15888547, 18450421, 19299420 and 2 more]; SIT1 (IntAct/BioGRID/HPRD) [PMID 10209036]; SKIC8 (BioGRID) [PMID 21726809].
PTPN11 interacts with SLAMF1 (BIND/IntAct/BioGRID/HPRD) [PMID 11313386, 11477068, 11689425, 11806999]; SLAMF6 (IntAct/BioGRID/HPRD) [PMID 11489943]; SLC38A1 (IntAct/BioGRID) [PMID 27229929]; SLC4A1 (IntAct) [PMID 12070037]; SLN (IntAct/BioGRID) [PMID 27229929]; SMC2 (IntAct) [PMID 35384245]; SNRNP27 (IntAct/BioGRID) [PMID 28514442, 33961781]; SOCS1 (BioGRID) [PMID 14522994, 29991678]; SOCS3 (BioGRID/HPRD) [PMID 10777583, 12403768, 17138568]; SOS1 (IntAct/BioGRID/HPRD) [PMID 9344843, 9632781, 16371368, 20473329]; SPRY1 (IntAct) [PMID 24935154]; SPRY2 (HPRD) [PMID 15031289]; SRC (IntAct/BioGRID/HPRD) [PMID 8959326, 14687660, 16729043, 20308328]; SRSF10 (IntAct/BioGRID) [PMID 27229929]; SRSF9 (IntAct) [PMID 35384245]; SSBP1 (BioGRID) [PMID 35831314]; SSRP1 (IntAct) [PMID 35384245]; STAMBP (BioGRID) [PMID 26344197]; STAT1 (IntAct/BioGRID/HPRD) [PMID 12270932, 27229929]; STAT3 (BioGRID/HPRD) [PMID 11594781, 12040451, 26775640]; STAT5A (BioGRID/HPRD) [PMID 10617656, 12060651, 15334659]; STAT5B (BioGRID/HPRD) [PMID 10617656, 16729043]; STAU1 (BioGRID) [PMID 30948266]; STIP1 (BioGRID) [PMID 28675297]; STT3A (IntAct) [PMID 35384245].
PTPN11 interacts with STXBP2 (BioGRID) [PMID 35831314]; STYK1 (IntAct/BioGRID) [PMID 35384245]; SUMO2 (IntAct) [PMID 35384245]; SUPT16H (IntAct) [PMID 35384245]; SUPT5H (IntAct) [PMID 35384245]; SYAP1 (IntAct) [PMID 35384245]; SYNCRIP (BioGRID) [PMID 9847309]; SYT6 (BioGRID) [PMID 33961781]; TAF1 (BIND) [PMID 12808131]; TAMALIN (BioGRID) [PMID 15173175]; TCEAL1 (IntAct/BioGRID) [PMID 26186194, 28514442, 33961781]; TECR (IntAct/BioGRID) [PMID 33961781, 35384245]; TEK (IntAct/BioGRID/HPRD) [PMID 10521483, 28065597]; THEMIS (IntAct/BioGRID) [PMID 25535246, 28514442, 33961781]; TIE1 (HPRD) [PMID 10949653]; TLK1 (IntAct/BioGRID) [PMID 27229929, 32296183]; TMEM220 (IntAct/BioGRID) [PMID 28514442, 33961781]; TNFRSF1A (IntAct/HPRD) [PMID 11786908]; TNIK (IntAct) [PMID 31413325]; TOMM22 (IntAct) [PMID 35384245]; TOP2A (IntAct) [PMID 35384245]; TPR (BioGRID) [PMID 35831314]; TRAF6 (BioGRID) [PMID 31942069]; TREML1 (BioGRID/HPRD) [PMID 15128762]; TRIM11 (BioGRID) [PMID 34767673].
PTPN11 interacts with TRIM25 (BioGRID) [PMID 29117863]; TRIM32 (IntAct/BioGRID) [PMID 25416956, 27229929, 31515488]; TRIM33 (BioGRID) [PMID 35831314]; TRIM67 (BioGRID) [PMID 36215168]; TRIP11 (IntAct) [PMID 35384245]; TRMT2B (IntAct/BioGRID) [PMID 27229929]; TSC2 (BioGRID) [PMID 19299420]; TXNIP (BioGRID) [PMID 26527736, 26919541]; TYK2 (BioGRID) [PMID 9794795]; UNC45A (IntAct) [PMID 35384245]; USP47 (BioGRID) [PMID 28675297]; USP9X (IntAct) [PMID 35384245]; VCAM1 (IntAct/BioGRID) [PMID 19738201, 22623428]; VCP (BioGRID) [PMID 29599191]; VIRMA (BioGRID) [PMID 29507755]; WDHD1 (BioGRID) [PMID 35831314]; WDR6 (IntAct) [PMID 35384245]; YARS1 (IntAct) [PMID 35384245]; ZNF326 (IntAct) [PMID 35384245]; ZRANB1 (BioGRID) [PMID 35944360].
PTPN11 is in a complex with GRB2 (CORUM) [PMID 8943348]; HOOK1 (CORUM) [PMID 25331952]; IL6ST (CORUM) [PMID 15677447]; JAK1 (CORUM) [PMID 15677447]; LMO4 (CORUM) [PMID 15677447]; PDGFRA (CORUM) [PMID 8943348, 18483217]; PIK3R1 (CORUM) [PMID 8943348]; PLCG1 (CORUM) [PMID 8943348]; SOCS3 (CORUM) [PMID 15677447].